# QS-IN-1

Organism: Homo sapiens
Source: Probes & Drugs

Targets (6):
- NPC1 (NPC intracellular cholesterol transporter 1): biochemical pActivity 6.0
- RAB9A (RAB9A, member RAS oncogene family): biochemical pActivity 6.35
- MEN1 (menin 1): biochemical pActivity 4.8
- SMN1 (survival of motor neuron 1, telomeric): biochemical pActivity 5.45
- KMT2A (lysine methyltransferase 2A): biochemical pActivity 4.8
- RORC (RAR related orphan receptor C): biochemical pActivity 4.95
